Organism: Homo sapiens
Source: miEAA, GO Annotations indirect mature

microRNAs (266):
hsa-miR-6753-3p, hsa-miR-7851-3p, hsa-miR-30c-1-3p, hsa-miR-5197-5p, hsa-miR-1260a, hsa-miR-4780, hsa-miR-548e-5p, hsa-miR-490-3p, hsa-miR-221-5p, hsa-miR-2115-5p, hsa-miR-187-5p, hsa-miR-6849-3p, hsa-miR-5699-5p, hsa-miR-1273h-5p, hsa-miR-511-3p, hsa-miR-374c-5p, hsa-miR-6838-5p, hsa-miR-4307, hsa-miR-4458, hsa-let-7f-5p, hsa-miR-548aq-3p, hsa-miR-455-3p, hsa-miR-6750-5p, hsa-miR-4797-5p, hsa-miR-631,
hsa-miR-7850-5p, hsa-miR-1470, hsa-miR-363-3p, hsa-miR-6824-3p, hsa-miR-4713-5p, hsa-miR-9500, hsa-miR-873-5p, hsa-miR-3977, hsa-miR-151a-5p, hsa-miR-497-5p, hsa-miR-874-5p, hsa-miR-188-3p, hsa-miR-4482-3p, hsa-miR-4535, hsa-miR-877-3p, hsa-miR-3156-3p, hsa-miR-4701-3p, hsa-miR-326, hsa-miR-4520-3p, hsa-miR-4716-5p, hsa-miR-186-3p, hsa-miR-4424, hsa-miR-218-5p, hsa-miR-548ae-3p, hsa-miR-1279,
hsa-miR-92a-3p, hsa-miR-542-3p, hsa-miR-4742-3p, hsa-miR-122-3p, hsa-miR-766-3p, hsa-miR-6746-5p, hsa-miR-3138, hsa-miR-362-3p, hsa-miR-629-3p, hsa-miR-4795-5p, hsa-miR-5681a, hsa-miR-877-5p, hsa-miR-6840-3p, hsa-miR-2116-3p, hsa-miR-6893-5p, hsa-miR-103a-3p, hsa-miR-548j-3p, hsa-miR-5584-5p, hsa-miR-331-3p, hsa-let-7c-5p, hsa-miR-98-5p, hsa-miR-6785-5p, hsa-miR-615-3p, hsa-miR-2909, hsa-miR-3155b,
hsa-miR-661, hsa-miR-4325, hsa-miR-425-5p, hsa-miR-5694, hsa-miR-6861-3p, hsa-miR-6878-5p, hsa-miR-31-5p, hsa-miR-7847-3p, hsa-miR-3183, hsa-miR-149-3p, hsa-miR-6074, hsa-miR-8085, hsa-miR-10a-5p, hsa-miR-324-3p, hsa-miR-424-5p, hsa-miR-324-5p, hsa-miR-3945, hsa-miR-6862-5p, hsa-miR-7162-5p, hsa-miR-6771-5p, hsa-miR-1277-5p, hsa-miR-3675-3p, hsa-miR-6771-3p, hsa-miR-330-5p, hsa-miR-16-5p,
hsa-miR-298, hsa-miR-6809-5p, hsa-miR-601, hsa-let-7g-5p, hsa-miR-4490, hsa-miR-7846-3p, hsa-miR-4709-3p, hsa-miR-4293, hsa-miR-548am-3p, hsa-miR-3155a, hsa-miR-4776-5p, hsa-miR-548x-3p, hsa-miR-548ah-3p, hsa-miR-4529-3p, hsa-miR-4728-5p, hsa-miR-4257, hsa-miR-3191-5p, hsa-miR-484, hsa-miR-3908, hsa-miR-3160-5p, hsa-miR-4723-3p, hsa-miR-7106-5p, hsa-miR-4522, hsa-miR-6780b-3p, hsa-miR-6499-3p,
hsa-miR-4684-5p, hsa-miR-3689a-3p, hsa-miR-1827, hsa-miR-6769b-3p, hsa-miR-623, hsa-miR-221-3p, hsa-miR-6516-5p, hsa-miR-6891-5p, hsa-miR-5000-5p, hsa-miR-6720-5p, hsa-miR-136-5p, hsa-let-7b-5p, hsa-miR-3689d, hsa-miR-124-3p, hsa-miR-759, hsa-miR-23a-3p, hsa-miR-5008-5p, hsa-miR-6500-5p, hsa-miR-6749-3p, hsa-miR-329-3p, hsa-miR-6847-5p, hsa-miR-3942-5p, hsa-miR-92b-3p, hsa-miR-4327, hsa-miR-139-5p,
hsa-miR-518c-5p, hsa-miR-4703-5p, hsa-miR-7-5p, hsa-miR-5003-3p, hsa-miR-6740-5p, hsa-miR-545-3p, hsa-miR-1283, hsa-miR-6730-5p, hsa-miR-6883-5p, hsa-miR-4766-3p, hsa-miR-3619-5p, hsa-miR-4722-5p, hsa-miR-195-5p, hsa-miR-4469, hsa-miR-526b-5p, hsa-miR-516b-5p, hsa-miR-6868-5p, hsa-miR-202-3p, hsa-miR-214-3p, hsa-miR-4537, hsa-miR-4633-3p, hsa-miR-3177-5p, hsa-miR-30b-3p, hsa-miR-6769a-3p, hsa-miR-6799-5p,
hsa-miR-515-5p, hsa-miR-3192-5p, hsa-miR-323a-3p, hsa-miR-520f-5p, hsa-miR-3665, hsa-miR-593-3p, hsa-miR-548aj-3p, hsa-miR-4328, hsa-miR-6780a-5p, hsa-let-7e-5p, hsa-miR-3618, hsa-miR-6512-3p, hsa-miR-492, hsa-miR-3664-5p, hsa-miR-4793-3p, hsa-miR-6788-5p, hsa-miR-7159-3p, hsa-miR-5582-3p, hsa-miR-6134, hsa-miR-4500, hsa-miR-508-5p, hsa-miR-6764-3p, hsa-miR-32-5p, hsa-miR-4287, hsa-miR-4667-3p,
hsa-miR-25-5p, hsa-miR-6874-5p, hsa-miR-4524a-3p, hsa-miR-335-5p, hsa-miR-548v, hsa-let-7i-5p, hsa-miR-6755-3p, hsa-miR-15a-5p, hsa-miR-659-5p, hsa-miR-940, hsa-miR-3689c, hsa-miR-1262, hsa-miR-3173-3p, hsa-miR-655-3p, hsa-miR-6808-5p, hsa-miR-30c-2-3p, hsa-let-7d-5p, hsa-miR-6776-5p, hsa-miR-150-5p, hsa-miR-130b-3p, hsa-miR-6731-5p, hsa-miR-516a-3p, hsa-miR-7703, hsa-miR-6742-3p, hsa-miR-125a-3p,
hsa-miR-367-3p, hsa-miR-516b-3p, hsa-miR-4697-3p, hsa-miR-15b-5p, hsa-miR-658, hsa-miR-8073, hsa-miR-1272, hsa-miR-3162-5p, hsa-miR-4487, hsa-miR-6736-5p, hsa-miR-193b-3p, hsa-miR-6851-5p, hsa-miR-3689b-3p, hsa-miR-548c-3p, hsa-miR-3163, hsa-miR-139-3p, hsa-miR-4253, hsa-miR-107, hsa-miR-8071, hsa-miR-4685-3p, hsa-miR-519e-5p, hsa-miR-223-3p, hsa-miR-3909, hsa-miR-25-3p, hsa-miR-488-3p,
hsa-miR-1178-5p, hsa-miR-4520-2-3p, hsa-miR-4272, hsa-miR-26b-5p, hsa-miR-7111-3p, hsa-miR-7107-3p, hsa-miR-222-3p, hsa-miR-1-3p, hsa-miR-1260b, hsa-miR-761, hsa-miR-532-3p, hsa-let-7a-5p, hsa-miR-3661, hsa-miR-6779-5p, hsa-miR-6822-5p, hsa-miR-6852-3p

microRNA set: mitochondrial calcium ion homeostasis (GO:0051560)
